Phenotype: decreased circulating corticosterone level
Species: Rattus norvegicus
Database: Rat Genome Database, Mammalian Phenotype annotations
Description: less than the normal blood amount of an adrenocortical steroid that induces glycogen deposition and regulates sodium conservation and potassium secretion
Identifier: MP:0002665
Synonyms: hypocorticosteronaemia; hypocorticosteronemia; reduced circulating corticosterone level
Parent terms: is a decreased circulating glucocorticoid level; is a abnormal circulating corticosterone level

Genes whose perturbation gives this phenotype (2):
- Dpp4 (dipeptidylpeptidase 4): PMID:19327106
- Tspo (translocator protein): PMID:29074640
